SDS sensitive dauer WBPhenotype:0000309
Caenorhabditis elegans, WormEnrichr library Phenotypes WormBase 2018

Set type: genes associated with a phenotype

Genes (15):
srf-4, daf-15, npr-14, srf-10, daf-9, nhr-23, srf-8, nhr-25, lgg-2, daf-13, srf-9, srf-3, lgg-1, nhr-41, nhr-85
